microRNA set: CACUCAG
Species: Mus musculus
Database: miEAA, miRBase Seed family mature

microRNAs (1):
- mmu-miR-7687-3p
